# lipid transfer activity

Organism: Mus musculus
Source: Gene Ontology annotations
Aspect: molecular function
Evidence codes: IBA biological aspect of ancestor; IDA direct assay; IEA electronic annotation; IMP mutant phenotype; ISO sequence orthology; ISS sequence or structural similarity

Removes a lipid from a membrane or a monolayer lipid particle, transports it through the aqueous phase while protected in a hydrophobic pocket, and brings it to an acceptor membrane or lipid particle. This results in intermembrane transfer of lipids.

Genes annotated directly (11):
- Atg2a (autophagy related 2A): enables, ISS; IEA; ISO
- Atg2b (autophagy related 2B): enables, IEA; ISO
- Bltp3b (bridge-like lipid transfer protein family member 3B): enables, ISS; IEA; ISO
- Cidea (cell death-inducing DNA fragmentation factor, alpha subunit-like effector A): enables, IDA PMID:22144693; IDA PMID:26609809; IDA PMID:26733203; IDA PMID:36477540; 1 more
- Cideb (cell death-inducing DNA fragmentation factor, alpha subunit-like effector B): enables, IDA PMID:19187774; IDA PMID:26733203; IBA
- Cidec (cell death-inducing DFFA-like effector c): enables, IDA PMID:22144693; IDA PMID:26733203; IDA PMID:30361435; IDA PMID:34508658; 2 more
- Fabp1 (fatty acid binding protein 1, liver): enables, IMP (part of lipid transport; occurs in cytosol) PMID:12670956
- Gltp (glycolipid transfer protein): enables, IEA; ISS (has input glycolipid); ISO
- Osbp (oxysterol binding protein): enables, ISO
- Pdzd8 (PDZ domain containing 8): enables, IDA PMID:32917905; IMP (has input cholesterol) PMID:36465123; IMP (has input 3-sn-phosphatidyl-L-serine(1-)) PMID:36465123; IEA; 1 more
- Ttpa (tocopherol (alpha) transfer protein): enables, IDA PMID:23599266; IBA; ISO

Genes annotated directly: enables, IEA (5):
Cptp, Plekha8, Osbpl6, Osbpl7, Gltpd2

Further genes annotated to more specific terms (59):
- Abca1 (ATP-binding cassette, sub-family A member 1)
- Abca3 (ATP-binding cassette, sub-family A member 3)
- Abca7 (ATP-binding cassette, sub-family A member 7)
- Abcg1 (ATP binding cassette subfamily G member 1)
- Abcg5 (ATP binding cassette subfamily G member 5)
- Abcg8 (ATP binding cassette subfamily G member 8)
- Apoa1 (apolipoprotein A-I)
- Apoa2 (apolipoprotein A-II)
- Apoa4 (apolipoprotein A-IV)
- Apoa5 (apolipoprotein A-V)
- Apob (apolipoprotein B)
- Apoe (apolipoprotein E)
- Arv1 (ARV1 homolog, fatty acid homeostasis modulator)
- Bltp1 (bridge-like lipid transfer protein family member 1)
- C2cd2l (C2 calcium-dependent domain containing 2-like)
- Cert1 (ceramide transporter 1)
- Esyt1 (extended synaptotagmin-like protein 1)
- Gramd1a (GRAM domain containing 1A)
- Gramd1b (GRAM domain containing 1B)
- Gramd1c (GRAM domain containing 1C)
- Mttp (microsomal triglyceride transfer protein)
- Nme4 (NME/NM23 nucleoside diphosphate kinase 4)
- Npc1 (NPC intracellular cholesterol transporter 1)
- Npc2 (NPC intracellular cholesterol transporter 2)
- Osbpl10 (oxysterol binding protein-like 10)
- Osbpl11 (oxysterol binding protein-like 11)
- Osbpl2 (oxysterol binding protein-like 2)
- Osbpl3 (oxysterol binding protein-like 3)
- Osbpl5 (oxysterol binding protein-like 5)
- Osbpl8 (oxysterol binding protein-like 8)
- Osbpl9 (oxysterol binding protein-like 9)
- Pheta1 (PH domain containing endocytic trafficking adaptor 1)
- Pheta2 (PH domain containing endocytic trafficking adaptor 2)
- Pitpna (phosphatidylinositol transfer protein, alpha)
- Pitpnb (phosphatidylinositol transfer protein, beta)
- Pitpnc1 (phosphatidylinositol transfer protein, cytoplasmic 1)
- Pitpnm1 (phosphatidylinositol transfer protein, membrane-associated 1)
- Pitpnm2 (phosphatidylinositol transfer protein, membrane-associated 2)
- Pitpnm3 (PITPNM family member 3)
- Plekha3 (pleckstrin homology domain containing A3)
- Plekhj1 (pleckstrin homology domain containing J1)
- Pltp (phospholipid transfer protein)
- Prelid1 (PRELI domain containing 1)
- Prelid2 (PRELI domain containing 2)
- Prelid3a (PRELI domain containing 3A)
- Prelid3b (PRELI domain containing 3B)
- Scp2 (sterol carrier protein 2, liver)
- Star (steroidogenic acute regulatory protein)
- Stard3 (StAR related lipid transfer domain containing 3)
- Stard4 (StAR related lipid transfer domain containing 4)
- Stard5 (StAR related lipid transfer domain containing 5)
- Stard7 (StAR related lipid transfer domain containing 7)
- Tmem63b (transmembrane protein 63b)
- Tnfaip8l3 (tumor necrosis factor, alpha-induced protein 8-like 3)
- Triap1 (TP53 regulated inhibitor of apoptosis 1)
- Tspo (translocator protein)
- Vat1 (vesicle amine transport 1)
- Vps13a (vacuolar protein sorting 13A)
- Vps13c (vacuolar protein sorting 13C)

Identifier: GO:0120013
Synonyms: intermembrane lipid transfer activity
Parent terms: is a transporter activity; is a lipid carrier activity
Child terms with annotated genes: phosphatidylinositol transfer activity (11); glycolipid transfer activity (3); phospholipid transfer activity (34); sterol transfer activity (26); sphingolipid transfer activity (13); diacylglyceride transfer activity (1); triglyceride transfer activity (1); lipid exchange activity (8)
